# Ganglioside GQ1c (d18:1/22:1(13Z))

Organism: Homo sapiens
Source: Harmonizome dataset HMDB Metabolites of Enzymes
Set type: metabolite
Association: protein-metabolite associations by manual literature curation
Measurement: association by literature curation

Genes (39):
B3GALT5, B3GNT5, CD1A, CD1B, CD1C, CD1D, CD1E, CPTP, GBA2, GBGT1, GLTP, GLTPD2, GM2A, GPAA1, LBP, NPC2, PIGA, PIGB, PIGC, PIGF, PIGG, PIGH, PIGK, PIGL, PIGM,
PIGN, PIGO, PIGP, PIGQ, PIGS, PIGT, PIGU, PIGV, PIGW, PIGX, PIGY, PIGZ, PLEKHA8, PLEKHA8P1

Link: http://www.hmdb.ca/metabolites/HMDB11955
